# Restless Legs Syndrome

Organism: Homo sapiens
Source: Enrichr library DisGeNET
Set type: genes associated with a disease
Resource: https://www.disgenet.org

Genes (67):
- GLO1 (glyoxalase I)
- MAP2K5 (mitogen-activated protein kinase kinase 5)
- RLS1 (Restless legs syndrome, susceptibility to)
- CHMP2B (charged multivesicular body protein 2B)
- RLS3 (Restless legs syndrome 3)
- CPT1B (carnitine palmitoyltransferase 1B)
- FXN (frataxin)
- NOS1 (nitric oxide synthase 1)
- CASC16 (cancer susceptibility 16)
- RNMT (RNA guanine-7 methyltransferase)
- NTS (neurotensin)
- RLS5 (Restless legs syndrome, susceptibility to, 5)
- SKOR1 (SKI family transcriptional corepressor 1)
- LINC02520 (long independently transcribed non-coding RNA 2520)
- ATL1 (atlastin GTPase 1)
- ERVK-7 (endogenous retrovirus group K member 7)
- GCH1 (GTP cyclohydrolase 1)
- DMRT1 (doublesex and mab-3 related transcription factor 1)
- ATRN (attractin)
- FAT2 (FAT atypical cadherin 2)
- DRD2 (dopamine receptor D2)
- RLS4 (Restless legs syndrome 4)
- LY6E (lymphocyte antigen 6 family member E)
- CHM (CHM Rab escort protein)
- ERVK-24 (endogenous retrovirus group K member 24)
- NPAS2 (neuronal PAS domain protein 2)
- ERVK-8 (endogenous retrovirus group K member 8, envelope)
- TF (transferrin)
- ATXN1 (ataxin 1)
- TBP (TATA-box binding protein)
- SLC1A2 (solute carrier family 1 member 2)
- MIR330 (microRNA 330)
- HAMP (hepcidin antimicrobial peptide)
- RLS2 (Restless legs syndrome 2)
- TOX3 (TOX high mobility group box family member 3)
- CHKB (choline kinase beta)
- TH (tyrosine hydroxylase)
- SLC11A2 (solute carrier family 11 member 2)
- RLS6 (Restless legs syndrome, susceptibility to, 6)
- SNCA (synuclein alpha)
- PTPRD (protein tyrosine phosphatase receptor type D)
- POMC (proopiomelanocortin)
- BTBD9 (BTB domain containing 9)
- ERVK-19 (endogenous retrovirus group K member 19, envelope)
- REEP1 (receptor accessory protein 1)
- ERVK-18 (endogenous retrovirus group K member 18)
- PINK1 (PTEN induced kinase 1)
- MAOA (monoamine oxidase A)
- ATXN2 (ataxin 2)
- MAOB (monoamine oxidase B)
- C9orf72 (C9orf72-SMCR8 complex subunit)
- HNMT (histamine N-methyltransferase)
- ERVK-10 (endogenous retrovirus group K member 10)
- PCDHA3 (protocadherin alpha 3)
- HFE (homeostatic iron regulator)
- MPZ (myelin protein zero)
- ERVK-9 (endogenous retrovirus group K member 9)
- TMPRSS6 (transmembrane serine protease 6)
- ERVK-21 (endogenous retrovirus group K member 21, envelope)
- ERVK-25 (endogenous retrovirus group K member 25)
- CCDC148 (coiled-coil domain containing 148)
- ATXN3 (ataxin 3)
- DRD3 (dopamine receptor D3)
- MEIS1 (Meis homeobox 1)
- NR4A3 (nuclear receptor subfamily 4 group A member 3)
- PRKN (parkin RBR E3 ubiquitin protein ligase)
- TRA (T cell receptor alpha locus)
